Organism: Macaca mulatta
Source: Gene Ontology annotations
Aspect: biological process
Evidence codes: IBA biological aspect of ancestor; IEA electronic annotation

Genes annotated directly (1):
- PRF1 (perforin 1): involved in, IBA; IEA

Genes annotated directly: involved in, IEA (9):
- ABI3 (ABI family member 3)
- DAPK1 (death associated protein kinase 1)
- DLEC1 (DLEC1 cilia and flagella associated protein)
- KLF4 (KLF transcription factor 4)
- LAPTM5 (lysosomal protein transmembrane 5)
- RBMS3 (RNA binding motif single stranded interacting protein 3)
- RELA (RELA proto-oncogene, NF-kB subunit)
- SPI1 (Spi-1 proto-oncogene)
- TNFRSF10B (TNF receptor superfamily member 10b)

GO term: defense response to tumor cell
Reactions triggered in response to the presence of a tumor cell that act to protect the cell or organism.
Identifier: GO:0002357
Parent terms: is a response to tumor cell; is a defense response
